Phenotype: resistance to chemicals: decreased (sodium selenide) (part 2 of 2)
Species: Saccharomyces cerevisiae S288C
Database: Saccharomyces Genome Database phenotype annotations
Parent terms: is a resistance to chemicals: decreased

Genes whose perturbation gives this phenotype, continued:
- TMA19: null, systematic mutation set, log2 of fitness score in the presence of selenide is -0.25 or lower PMID:22586468
- RTG3: null, systematic mutation set, log2 of fitness score in the presence of selenide is -0.25 or lower PMID:22586468
- PRC1: null, systematic mutation set, log2 of fitness score in the presence of selenide is -0.25 or lower PMID:22586468
- VPS65: null, systematic mutation set, log2 of fitness score in the presence of selenide is -0.25 or lower PMID:22586468
- GSH1: null, systematic mutation set, log2 of fitness score in the presence of selenide is -0.25 or lower PMID:22586468
- MAL33: null, systematic mutation set, log2 of fitness score in the presence of selenide is -0.25 or lower PMID:22586468
- HHY1: null, systematic mutation set, log2 of fitness score in the presence of selenide is -0.25 or lower PMID:22586468
- VAC8: null, systematic mutation set, log2 of fitness score in the presence of selenide is -0.25 or lower PMID:22586468
- ARP6: null, systematic mutation set, log2 of fitness score in the presence of selenide is -0.25 or lower PMID:22586468
- SGF11: null, systematic mutation set, log2 of fitness score in the presence of selenide is -0.25 or lower PMID:22586468
- YGR054W: null, systematic mutation set, log2 of fitness score in the presence of selenide is -0.25 or lower PMID:22586468
- REV1: null, systematic mutation set, log2 of fitness score in the presence of selenide is -0.25 or lower PMID:22586468
- RPL40B: null, systematic mutation set, log2 of fitness score in the presence of selenide is -0.25 or lower PMID:22586468
- RAD9: null, systematic mutation set, log2 of fitness score in the presence of selenide is -0.25 or lower PMID:22586468
- CKB2: null, systematic mutation set, log2 of fitness score in the presence of selenide is -0.25 or lower PMID:22586468
- PSY2: null, systematic mutation set, log2 of fitness score in the presence of selenide is -0.25 or lower PMID:22586468
- PRS3: null, systematic mutation set, log2 of fitness score in the presence of selenide is -0.25 or lower PMID:22586468
- RPS18B: null, systematic mutation set, log2 of fitness score in the presence of selenide is -0.25 or lower PMID:22586468
- PPM1 (leucine carboxy methyltransferase): null, systematic mutation set, log2 of fitness score in the presence of selenide is -0.25 or lower PMID:22586468
- RPS6A: null, systematic mutation set, log2 of fitness score in the presence of selenide is -0.25 or lower PMID:22586468
- LRP1: null, systematic mutation set, log2 of fitness score in the presence of selenide is -0.25 or lower PMID:22586468
- RAD10: null, systematic mutation set, log2 of fitness score in the presence of selenide is -0.25 or lower PMID:22586468
- SRB8 (Srb8p): null, systematic mutation set, log2 of fitness score in the presence of selenide is -0.25 or lower PMID:22586468
- RHB1: null, systematic mutation set, log2 of fitness score in the presence of selenide is -0.25 or lower PMID:22586468
- RPA34: null, systematic mutation set, log2 of fitness score in the presence of selenide is -0.25 or lower PMID:22586468
- GET1: null, systematic mutation set, log2 of fitness score in the presence of selenide is -0.25 or lower PMID:22586468
- RPL16B: null, systematic mutation set, log2 of fitness score in the presence of selenide is -0.25 or lower PMID:22586468
- THR1: null, systematic mutation set, log2 of fitness score in the presence of selenide is -0.25 or lower PMID:22586468
- LIA1: null, systematic mutation set, log2 of fitness score in the presence of selenide is -0.25 or lower PMID:22586468
- LSM1: null, systematic mutation set, log2 of fitness score in the presence of selenide is -0.25 or lower PMID:22586468
- CHD1: null, systematic mutation set, log2 of fitness score in the presence of selenide is -0.25 or lower PMID:22586468
- SLX4: null, systematic mutation set, log2 of fitness score in the presence of selenide is -0.25 or lower PMID:22586468
- RAD61: null, systematic mutation set, log2 of fitness score in the presence of selenide is -0.25 or lower PMID:22586468
- RAD57: null, systematic mutation set, log2 of fitness score in the presence of selenide is -0.25 or lower PMID:22586468
- YMR031W-A: null, systematic mutation set, log2 of fitness score in the presence of selenide is -0.25 or lower PMID:22586468
- HBS1: null, systematic mutation set, log2 of fitness score in the presence of selenide is -0.25 or lower PMID:22586468
- PAL1: null, systematic mutation set, log2 of fitness score in the presence of selenide is -0.25 or lower PMID:22586468
- REV3: null, systematic mutation set, log2 of fitness score in the presence of selenide is -0.25 or lower PMID:22586468
- ELG1 (Elg1p): null, systematic mutation set, log2 of fitness score in the presence of selenide is -0.25 or lower PMID:22586468
- VPS8: null, systematic mutation set, log2 of fitness score in the presence of selenide is -0.25 or lower PMID:22586468
- RAD52: null, systematic mutation set, log2 of fitness score in the presence of selenide is -0.25 or lower PMID:22586468
- RAD59: null, systematic mutation set, log2 of fitness score in the presence of selenide is -0.25 or lower PMID:22586468
- VAC17: null, systematic mutation set, log2 of fitness score in the presence of selenide is -0.25 or lower PMID:22586468
- LGE1: null, systematic mutation set, log2 of fitness score in the presence of selenide is -0.25 or lower PMID:22586468
- MAM3: null, systematic mutation set, log2 of fitness score in the presence of selenide is -0.25 or lower PMID:22586468
- XDJ1: null, systematic mutation set, log2 of fitness score in the presence of selenide is -0.25 or lower PMID:22586468
- GSH2: null, systematic mutation set, log2 of fitness score in the presence of selenide is -0.25 or lower PMID:22586468
- IRC5: null, systematic mutation set, log2 of fitness score in the presence of selenide is -0.25 or lower PMID:22586468
- KAP122: null, systematic mutation set, log2 of fitness score in the presence of selenide is -0.25 or lower PMID:22586468
- ALK2: null, systematic mutation set, log2 of fitness score in the presence of selenide is -0.25 or lower PMID:22586468
- NEW1: null, systematic mutation set, log2 of fitness score in the presence of selenide is -0.25 or lower PMID:22586468
- RAD51: null, systematic mutation set, log2 of fitness score in the presence of selenide is -0.25 or lower PMID:22586468
- MDM31: null, systematic mutation set, log2 of fitness score in the presence of selenide is -0.25 or lower PMID:22586468
- ABM1: null, systematic mutation set, log2 of fitness score in the presence of selenide is -0.25 or lower PMID:22586468
- YLR402W: null, systematic mutation set, log2 of fitness score in the presence of selenide is -0.25 or lower PMID:22586468
- MRPS16: null, systematic mutation set, log2 of fitness score in the presence of selenide is -0.25 or lower PMID:22586468
- NPP1: null, systematic mutation set, log2 of fitness score in the presence of selenide is -0.25 or lower PMID:22586468
- RPS8A: null, systematic mutation set, log2 of fitness score in the presence of selenide is -0.25 or lower PMID:22586468
- YLR366W: null, systematic mutation set, log2 of fitness score in the presence of selenide is -0.25 or lower PMID:22586468
- RPS22B: null, systematic mutation set, log2 of fitness score in the presence of selenide is -0.25 or lower PMID:22586468
- FMP42: null, systematic mutation set, log2 of fitness score in the presence of selenide is -0.25 or lower PMID:22586468
- DCR2: null, systematic mutation set, log2 of fitness score in the presence of selenide is -0.25 or lower PMID:22586468
- ZAP1: null, systematic mutation set, log2 of fitness score in the presence of selenide is -0.25 or lower PMID:22586468
- CHS5: null, systematic mutation set, log2 of fitness score in the presence of selenide is -0.25 or lower PMID:22586468
- YBR099C: null, systematic mutation set, log2 of fitness score in the presence of selenide is -0.25 or lower PMID:22586468
- HST1: null, systematic mutation set, log2 of fitness score in the presence of selenide is -0.25 or lower PMID:22586468
- YNL324W: null, systematic mutation set, log2 of fitness score in the presence of selenide is -0.25 or lower PMID:22586468
- RPA14 (DNA-directed RNA polymerase I subunit RPA14): null, systematic mutation set, log2 of fitness score in the presence of selenide is -0.25 or lower PMID:22586468
- SWR1: null, systematic mutation set, log2 of fitness score in the presence of selenide is -0.25 or lower PMID:22586468
- APE3 (aminopeptidase Y): null, systematic mutation set, log2 of fitness score in the presence of selenide is -0.25 or lower PMID:22586468
- BIM1: null, systematic mutation set, log2 of fitness score in the presence of selenide is -0.25 or lower PMID:22586468
- MDM20: null, systematic mutation set, log2 of fitness score in the presence of selenide is -0.25 or lower PMID:22586468
- RAD17: null, systematic mutation set, log2 of fitness score in the presence of selenide is -0.25 or lower PMID:22586468
- ATG15: null, systematic mutation set, log2 of fitness score in the presence of selenide is -0.25 or lower PMID:22586468
- RBK1: null, systematic mutation set, log2 of fitness score in the presence of selenide is -0.25 or lower PMID:22586468
- GSF2: null, systematic mutation set, log2 of fitness score in the presence of selenide is -0.25 or lower PMID:22586468
- TRF5: null, systematic mutation set, log2 of fitness score in the presence of selenide is -0.25 or lower PMID:22586468
- VPS17: null, systematic mutation set, log2 of fitness score in the presence of selenide is -0.25 or lower PMID:22586468
- YCR087C-A (uncharacterized protein): null, systematic mutation set, log2 of fitness score in the presence of selenide is -0.25 or lower PMID:22586468
- SAE2: null, systematic mutation set, log2 of fitness score in the presence of selenide is -0.25 or lower PMID:22586468
- RTT101: null, systematic mutation set, log2 of fitness score in the presence of selenide is -0.25 or lower PMID:22586468
- YPL068C: null, systematic mutation set, log2 of fitness score in the presence of selenide is -0.25 or lower PMID:22586468
- MAL31 (maltose permease): null, systematic mutation set, log2 of fitness score in the presence of selenide is -0.25 or lower PMID:22586468
- CTP1: null, systematic mutation set, log2 of fitness score in the presence of selenide is -0.25 or lower PMID:22586468
- UME6: null, systematic mutation set, log2 of fitness score in the presence of selenide is -0.25 or lower PMID:22586468
- VPS29: null, systematic mutation set, log2 of fitness score in the presence of selenide is -0.25 or lower PMID:22586468
- MUP1: null, systematic mutation set, log2 of fitness score in the presence of selenide is -0.25 or lower PMID:22586468
- UFD2: null, systematic mutation set, log2 of fitness score in the presence of selenide is -0.25 or lower PMID:22586468
- RSM22: null, systematic mutation set, log2 of fitness score in the presence of selenide is -0.25 or lower PMID:22586468
- SAM1: null, systematic mutation set, log2 of fitness score in the presence of selenide is -0.25 or lower PMID:22586468
- PCA1: null, systematic mutation set, log2 of fitness score in the presence of selenide is -0.25 or lower PMID:22586468
- RPL40A: null, systematic mutation set, log2 of fitness score in the presence of selenide is -0.25 or lower PMID:22586468
- PHO86: null, systematic mutation set, log2 of fitness score in the presence of selenide is -0.25 or lower PMID:22586468
- CBF1 (Cbf1p): null, systematic mutation set, log2 of fitness score in the presence of selenide is -0.25 or lower PMID:22586468
- IOC4: null, systematic mutation set, log2 of fitness score in the presence of selenide is -0.25 or lower PMID:22586468
- MTM1 (Mtm1p): null, systematic mutation set, log2 of fitness score in the presence of selenide is -0.25 or lower PMID:22586468
- YCR050C: null, systematic mutation set, log2 of fitness score in the presence of selenide is -0.25 or lower PMID:22586468
- RMD1: null, systematic mutation set, log2 of fitness score in the presence of selenide is -0.25 or lower PMID:22586468
- WSS1: null, systematic mutation set, log2 of fitness score in the presence of selenide is -0.25 or lower PMID:22586468
- NCL1: null, systematic mutation set, log2 of fitness score in the presence of selenide is -0.25 or lower PMID:22586468
- CSM3: null, systematic mutation set, log2 of fitness score in the presence of selenide is -0.25 or lower PMID:22586468
- SLM5 (asparagine--tRNA ligase SLM5): null, systematic mutation set, log2 of fitness score in the presence of selenide is -0.25 or lower PMID:22586468
- RAD4: null, systematic mutation set, log2 of fitness score in the presence of selenide is -0.25 or lower PMID:22586468
- YGL114W: null, systematic mutation set, log2 of fitness score in the presence of selenide is -0.25 or lower PMID:22586468
- YAP1: null, systematic mutation set, log2 of fitness score in the presence of selenide is -0.25 or lower PMID:22586468
- GGC1: null, systematic mutation set, log2 of fitness score in the presence of selenide is -0.25 or lower PMID:22586468
- BFA1: null, systematic mutation set, log2 of fitness score in the presence of selenide is -0.25 or lower PMID:22586468
- LDB19: null, systematic mutation set, log2 of fitness score in the presence of selenide is -0.25 or lower PMID:22586468
- RTG2: null, systematic mutation set, log2 of fitness score in the presence of selenide is -0.25 or lower PMID:22586468
- RRP6: null, systematic mutation set, log2 of fitness score in the presence of selenide is -0.25 or lower PMID:22586468
- RTC3: null, systematic mutation set, log2 of fitness score in the presence of selenide is -0.25 or lower PMID:22586468
- FET4 (Fet4p): null, systematic mutation set, log2 of fitness score in the presence of selenide is -0.25 or lower PMID:22586468
- CHL1: null, systematic mutation set, log2 of fitness score in the presence of selenide is -0.25 or lower PMID:22586468
- TAT1: null, systematic mutation set, log2 of fitness score in the presence of selenide is -0.25 or lower PMID:22586468
- LTE1: null, systematic mutation set, log2 of fitness score in the presence of selenide is -0.25 or lower PMID:22586468
- MCK1: null, systematic mutation set, log2 of fitness score in the presence of selenide is -0.25 or lower PMID:22586468
- VPS38 (Vps38p): null, systematic mutation set, log2 of fitness score in the presence of selenide is -0.25 or lower PMID:22586468
- YJL211C: null, systematic mutation set, log2 of fitness score in the presence of selenide is -0.25 or lower PMID:22586468
- VAM10: null, systematic mutation set, log2 of fitness score in the presence of selenide is -0.25 or lower PMID:22586468
- GRX1: null, systematic mutation set, log2 of fitness score in the presence of selenide is -0.25 or lower PMID:22586468
- SMN1: null, systematic mutation set, log2 of fitness score in the presence of selenide is -0.25 or lower PMID:22586468
- RAD55: null, systematic mutation set, log2 of fitness score in the presence of selenide is -0.25 or lower PMID:22586468
- SKA1: null, systematic mutation set, log2 of fitness score in the presence of selenide is -0.25 or lower PMID:22586468
- VPS35: null, systematic mutation set, log2 of fitness score in the presence of selenide is -0.25 or lower PMID:22586468
- PRB1 (proteinase B): null, systematic mutation set, log2 of fitness score in the presence of selenide is -0.25 or lower PMID:22586468
- NUP60: null, systematic mutation set, log2 of fitness score in the presence of selenide is -0.25 or lower PMID:22586468
- RPS4B: null, systematic mutation set, log2 of fitness score in the presence of selenide is -0.25 or lower PMID:22586468
- SNF11: null, systematic mutation set, log2 of fitness score in the presence of selenide is -0.25 or lower PMID:22586468
- CTF4: null, systematic mutation set, log2 of fitness score in the presence of selenide is -0.25 or lower PMID:22586468
- GIM3: null, systematic mutation set, log2 of fitness score in the presence of selenide is -0.25 or lower PMID:22586468
- IOC2: null, systematic mutation set, log2 of fitness score in the presence of selenide is -0.25 or lower PMID:22586468
